Organism: Mus musculus
Source: Alliance of Genome Resources disease annotations
Evidence codes: IEA electronic annotation

Associated genes (1):
- 2700049A03Rik (RIKEN cDNA 2700049A03 gene): implicated via orthology, IEA based on KIAA0586 (Hsa)

Disease: Joubert syndrome 23
A Joubert syndrome characterized by delayed development, abnormal eye movements, and abnormal breathing pattern, and molar tooth sign on brain MRI that has material basis in homozygous or compound heterozygous mutation in the KIAA0586 gene on chromosome 14q23.
Identifier: DOID:0110992
Synonyms: JBTS23
Parent terms: is a Joubert syndrome
